Organism: Rattus norvegicus
Source: miEAA, GO Annotations indirect mature

microRNAs (2):
- rno-miR-320-3p
- rno-miR-378a-3p

microRNA set: positive regulation of axon regeneration (GO:0048680)
